Muraglitazar
Homo sapiens, DSigDB

Evidence: PubChem bioassay activity

Targets (1):
- PPARD (peroxisome proliferator activated receptor delta): Ratio Potency (uM) 8.09531 uM; Potency 8.412 uM
